# Bursitis

Organism: Homo sapiens
Source: Human Phenotype Ontology gene annotations

Inflammation of a synovial bursa.

Genes with this phenotype in their diseases (4):
- AEBP1 (AE binding protein 1): Classical-like Ehlers-Danlos syndrome type 2 (ORPHA:536532, occasional); Ehlers-Danlos syndrome, classic-like, 2 (OMIM:618000, 1/4)
- EXT1 (exostosin glycosyltransferase 1): Multiple osteochondromas (ORPHA:321, occasional)
- EXT2 (exostosin glycosyltransferase 2): Multiple osteochondromas (ORPHA:321, occasional)
- SPTBN1 (spectrin beta, non-erythrocytic 1): developmental delay, impaired speech, and behavioral abnormalities (OMIM:619475, 1/29)

Identifier: HP:0025232
Parent terms: is a Abnormal synovial bursa morphology
